Organism: Homo sapiens
Source: Enrichr library Jensen COMPARTMENTS
Set type: proteins located in a subcellular compartment
Resource: http://compartments.jensenlab.org/

Genes (23):
ACTA1, LMOD1, LMOD2, LMOD3, MYBPC3, MYOM1, TMOD1, TMOD2, TMOD3, TMOD4, TNNC1, TNNC2, TNNI2, TNNI3, TNNT1, TNNT2, TNNT3, TPM1, TPM2, TPM3, TPM4, TRIM32, TTN

Gene list: Myofilament
